SP110
Homo sapiens, Harmonizome dataset Pathway Commons Protein-Protein Interactions

SP110 nuclear body protein. The nuclear body is a multiprotein complex that may have a role in the regulation of gene transcription. This gene is a member of the SP100/SP140 family of nuclear body proteins and encodes a leukocyte-specific nuclear body component. The protein can function as an activator of gene transcription and may serve as a nuclear hormone receptor coactivator. In addition, it has been suggested that the protein may play a role in ribosome biogenesis and in the induction of myeloid cell differentiation. Alternative splicing has been observed for this gene and three transcript variants, encoding distinct isoforms, have been identified. [provided by RefSeq, Jul 2008] (NCBI Entrez Gene Database, 3431)

Link: http://www.ncbi.nlm.nih.gov/gene/3431
Set type: interacting protein
Association: protein-protein associations from low-throughput or high-throughput protein-protein interaction data
Measurement: association by data aggregation

Genes (13):
- ANXA7 (annexin A7)
- CDKN1A (cyclin dependent kinase inhibitor 1A)
- CEBPA (CCAAT enhancer binding protein alpha)
- NAP1L2 (nucleosome assembly protein 1 like 2)
- NDUFV2 (NADH:ubiquinone oxidoreductase core subunit V2)
- OSGEP (O-sialoglycoprotein endopeptidase)
- RUNX3 (RUNX family transcription factor 3)
- SMN2 (survival of motor neuron 2, centromeric)
- TK1 (thymidine kinase 1)
- TSC22D1 (TSC22 domain family member 1)
- TTR (transthyretin)
- UBC (ubiquitin C)
- ZSCAN9 (zinc finger and SCAN domain containing 9)
